TCF3-18347094-MESC-mouse
Mus musculus (genes given as human orthologs), Harmonizome dataset ChEA Transcription Factor Binding Site Profiles

Study: PMID:18347094
Set type: transcription factor binding site profile
Association: gene-transcription factor binding site profile associations from low-throughput or high-throughput transcription factor functional studies
Measurement: association by data aggregation

Genes (2132):
HES3, PRKCA, CCDC47, PTGFRN, TNFAIP6, EMX2, UTP18, TRIB3, TMBIM1, GLRA2, ELMO1, PTGS1, SEZ6, FOXN3, STYXL2, MTNR1A, ACTN4, TRH, TLNRD1, TAL1, AGTRAP, MAML1, DDIT3, FERRY3, CAMK2B,
HACL2, IGFBP2, PCDHGC5, CLDN6, CCDC158, PLEKHA7, SEC61G, LLGL2, GCLM, KNCN, SCOC, PDK4, PDE4DIP, GATA6, PDCL2, HMCN1, APRT, ENPP3, SUSD6, ANP32A, LRR1, PAX7, TFPI, OLIG2, FZD2,
POFUT3, NCOR2, DKK4, USP5, CHMP5, LAMB1, CPED1, LRRC2, BMERB1, SDHB, OSR2, NALF2, TBX3, RCC2, H2BC3, EIF4A2, FAM185A, GNAT1, SLC29A1, RREB1, HOXB4, CXXC5, GNA13, KRT12, STRA6,
HOXB13, FOXP1, TPRA1, FTL, BUB1, FRZB, HOXB7, TCF15, TPBG, FN1, XIRP2, TNFRSF12A, ZCCHC7, FSTL1, GRIK4, TMEM67, RTL6, SKA2, PLEKHA1, PHF13, C12orf57, HK1, CIC, NES, GFPT2,
DROSHA, RAB38, AMOTL2, WSB2, PDE7A, LLGL1, HSPB1, TFAP2A, TAX1BP3, GRK4, KIRREL2, EXT1, ATG12, TTYH1, CLDN19, SNRPN, RFFL, RGS12, SAA3P, LPAR4, ENO1, MOCOS, ARL13B, BCL11A, GBP5,
SSPOP, TFCP2L1, LRPAP1, RRAGD, FAM3C, ABHD17B, CA5A, GCNT2, RADIL, CD300LD, NKX6-1, RLIM, PKIA, TSLIG1, STK35, CDH1, GPD2, JKAMP, NHSL1, IRF2BPL, CLUH, CTDSP2, DHRS3, ABHD14A, HECTD3,
PLSCR1, ZNF296, NR2F2, UCMA, H2BC21, FLRT3, NANOG, SLCO5A1, AP3B2, CRTAC1, LETM2, GIP, C1QTNF9, ASXL1, PBLD, OTOP1, RAF1, CD2AP, POU2F3, NRXN2, CIB2, MON2, ARMC10, RNF144B, CLDN4,
PDK1, ADAM1A, ACP6, SULF2, RAPGEF5, TM9SF3, RGMA, DNAAF3, BCL2L11, CBFB, NAV2, THOC6, GSTA4, NKAIN4, TOP3A, UTF1, KRT23, CTF1, FLI1, NRF1, CDC42EP3, SLC30A2, PIPOX, UFM1, TCEA3,
C18orf32, AGPAT2, LAMA1, MTHFD1L, DDIT4L, ZFAND1, HOXD10, AUNIP, HK2, FAM135B, COMMD7, CISD3, KRT82, CCN2, TBC1D25, SMPD4, MBTD1, HOXC5, SPACA5, KLHL32, CCND3, CEP112, RBFOX2, TEFM, JARID2,
ARL6IP5, MICB, ZIC4, DLGAP2, NHERF1, KRT9, SLC7A3, HABP4, TICAM2, TMEM9, POLR2H, GDF3, PDE8A, FOXA2, KCNK1, VPS11, FGFR1, EBF2, RNF182, SYVN1, ZBTB1, TBX18, RELL1, VCAN, SLC9A8,
GATC, ID3, H2BC6, CLTC, TCIM, SHCBP1L, CFP, APOA2, TPD52, ASCL2, PDGFRL, ADRA2A, RHPN2, HSPB8, TRIM16, INO80, SKIDA1, MLLT6, HEG1, MESP1, MAPK4, UNC13D, RCN1, NSG2, PHC1,
HOXA10, PIGA, DLC1, ASTN1, TYRO3, PRR13, MLLT10, PLEKHG3, FBXO5, CORO6, ZCCHC8, DPPA3, BAIAP2, CWF19L2, ARID1A, ETV4, NT5E, CDYL, UBA3, PORCN, TFRC, PLPP4, SLC23A2, OTUD7B, COX20,
ETV1, GJA1, TGM2, SP1, TMC5, DAG1, TSNAXIP1, LCOR, BCL2L1, PLBD1, FAM110D, LIMA1, ATXN7L2, APBA1, GPC6, RXRG, ORMDL3, ATF3, TBC1D9, FOSL2, SEC16A, IFT70A, FOXD4, TUBA1A, EPB41L3,
CST3, ACKR4, ATXN2, NIPAL1, PHACTR1, TRIM28, BCAT1, NODAL, ANKRD1, RPE, PSMB4, SNX10, CCDC127, MBD6, PIK3CD, NQO2, RIGI, TWSG1, EBF3, CALM1, NLRP9, TRIL, SLPI, URM1, H2BC17,
ANKRD6, DOCK5, SNX24, CCDC141, MGST3, CASP1, TNK2, SLC16A6, PDYN, HSPA2, REG3G, ATP2B2, OTX1, AJM1, TMEM53, HOXB6, DCLK1, LEFTY1, DENND2C, CALY, ZCCHC13, FGD5, NEUROG1, TNFRSF1B, ZNF182,
INAVA, PEX11A, HOXD4, HS3ST3A1, TGDS, CCNJL, IL23R, TGFBI, IL1A, NID2, MB21D2, ITK, ALCAM, BRDT, MDK, HSD17B11, HYAL3, PRRG4, NME4, SLC38A4, DBF4, USP28, LAMC2, TRERF1, ETV6,
ADAM5, SYNGR1, FANCG, MCF2, HECW1, AGA, SLC19A3, IER5L, ARSA, YPEL2, SLC25A53, GIGYF2, TPM4, DPPA2, PATZ1, MLLT3, ARL2, SRRM1, TIMD4, PLA2G2A, PHTF2, GRIA2, SIRPA, E2F6, GZF1,
CRMP1, REEP3, PLA2G1B, KLF13, EPHA3, STAT4, CBX1, POU2F1, NUCKS1, NECTIN2, ERAS, ACCSL, TCAF1, ADGRE5, UQCR10, RPRM, GABRB2, SLC45A4, URGCP, RNF32, RMND5B, RPF2, SNPH, ESRP2, MTRF1L,
MIMS1, VANGL1, TAL2, IKZF1, FAM91A1, DARS2, FAM107B, OAS2, UBALD2, SNX17, PKNOX1, LRRN2, KAT2A, SBK1, GRHL3, MGAT5B, MMP11, ARHGAP33, NFKBIA, AEBP1, NUDT3, ITGB3, NDUFS6, MSGN1, SGMS1,
WRAP53, ATP10D, MTCL3, LMNA, CBY1, ATP8A1, PLA2G5, CFAP299, CCDC88C, SLC43A1, SPATS1, CCHCR1, TTC7A, NDRG4, CCNI, ELF1, NEFL, CAPZB, FBLIM1, EGLN3, S1PR2, NREP, WDR11, KHDC3L, DVL2,
PPHLN1, JUN, SYNCRIP, SMARCAL1, RASL11B, HOXA3, HDLBP, DNMT3B, CNOT10, MRTFA, TCEA1, VPS54, TMC6, TBX20, DPF3, SMARCD2, RTN4, CXCL12, DDIT4, MLH3, HAS3, THAP2, MBTPS2, SMARCA2, PGGHG,
CDC20, TCF3, TNRC6B, ETV5, RNF139, TMEM106A, MOBP, N4BP2, ICMT, SMYD2, KCTD3, SNAI3, PTMA, RPS29, SLC5A11, COL18A1, HIVEP1, KLF8, FOXD3, HOATZ, LACTB2, B4GALT1, FABP3, GJB5, B3GNT4,
NUDT19, PRG1, FRMD4B, SNX16, STK40, SOAT1, ADGRG5, USP44, SCGB3A1, CYSRT1, SMG1, LRIF1, NOS1, SLC12A6, SUN2, PCDHB1, SMC6, UCK2, CHD7, BPHL, ITGB8, NUP153, TCERG1, ADGRB2, NLGN3,
PRKAB2, PKM, TFE3, TMEM52B, DGKE, FBXO27, USP9X, GABRP, DMTN, TPM3, BACH1, MOSPD3, USP48, ARID3B, HOXB3, TIGD4, MEOX2, ARRDC5, HMG20B, GLRX2, IL34, MNX1, CNST, JAG1, UPP1,
HDAC7, ZFYVE28, KDM2B, DCLRE1B, TCEAL8, NHSL3, THSD4, TLE3, EEF2K, CD38, DDX20, RBBP4, TPK1, ATP6V0A1, ATP6V1F, G2E3, SLC25A21, SLC9A2, RPL23A, SLC4A11, UBE2K, IGFBPL1, DLK2, KCTD2, SLC6A15,
CKAP2L, ARHGAP8, CDK11B, ZIC2, SOX12, ABHD11, C11orf65, FNDC9, CHRNA5, SHROOM3, PYCR1, PRRC1, VPREB3, NXPH3, SLC6A20, DPM1, CBL, HLF, SHLD2, FGF20, PTPN2, DNAH8, SPSB2, APH1A, FUNDC1,
ANXA6, TMEM59, BMF, ARNT, EPHX2, CASP3, ZFHX3, ATCAY, CDK5R2, NSUN4, DDX24, WNT8A, USP1, SLC27A2, P4HA3, HOXA7, NUAK1, SLC7A9, KLHL26, TOB2, BRWD1, MZF1, HOXC9, HOXA9, MEF2C,
HGD, SP8, ECHDC2, SLC22A23, WASF3, KCNH7, SALL3, LMO3, KAT7, H2BC7, CHCHD10, GTF3A, FZD10, KIT, WDR47, RTL8C, KDM6B, PAX9, TGM3, FOXE1, HOXD9, SPMIP3, KIF5A, DEDD, CSRNP1,
MUC1, PSMD5, SKAP2, TSPAN15, LBX1, AMD1, CAMK2N1, MOB3B, UCHL1, LRRTM3, CFAP100, ASTE1, MYO3B, HINFP, IFFO2, GPR137, ZNF12, NCBP3, DEFB1, AGBL4, OR2L2, HDGFL1, STAT1, ADAT2, RPS26,
KLF9, IQGAP1, FBXL13, MS4A10, CORO2B, KICS2, FKBP4, UBR5, RIF1, CSMD1, SNX13, PRRT1, FBXO40, LIN28A, DHX9, TLX1, THUMPD3, MAN1A1, UBB, ZFP69, TRMT1L, GPC4, FHIT, SLC2A12, ALG13,
SEC24A, SINHCAF, LMBRD2, ZNF202, PPP2R5E, GBP1, ACVR2A, NEUROG2, TTC24, KCMF1, PRR15L, ARMH1, TRIM36, H1-2, ZIC1, FUT8, RUNX1, AGO2, MAP10, EIF2B4, MOAP1, CSRP1, ZBTB34, IFITM2, AEN,
CAPNS1, PHF23, AGAP3, MAPKAP1, SAXO6, XKR4, STAC2, PLCG2, KIF18A, AMT, SLC12A8, SMS, EPC1, PHLDB2, YWHAZ, OSBPL1A, FGD4, TIPARP, KLHDC8B, RHOBTB2, RIMOC1, EML4, UBE2V2, KMO, SEPHS2,
ERBB4, CNGA3, HYAL1, KDM4C, ATP6V1A, PAFAH1B3, ATL3, FAM110A, VEGFC, PSMB7, LATS2, PDCD7, ENOPH1, PPT1, ADGRG6, UBR7, ARID5B, PPME1, HIVEP3, NEK5, NDUFB4, MGRN1, PPP6R3, GPA33, PRIM2,
ENPP2, HAX1, GDI2, AOC2, ZBTB45, EPHB4, NLRC4, TRIM66, SERPINB1, ACTR3B, RPL3, BCAR3, ITGA1, ACOT1, CNOT11, KCNG3, DNAJC3, LPIN1, CREB3, RANBP10, TMEM198, PTPN6, PAN2, SPP1, SLC6A7,
SLC3A2, MAP7, SPECC1L, TMUB1, ZFR, FBXO15, ZBTB33, IRX2, TMEM87B, TMEM79, NEDD9, USB1, ACBD4, GPKOW, SLC35F2, FTSJ3, OR52M1, DUSP1, TTC39B, NR4A3, SLC16A9, CACHD1, RASSF3, TMEM145, HES1,
SELENOH, SPRED2, MCC, NPY, NR2E1, TVP23B, SNURF, ELAVL2, MXI1, RARG, CDC42SE1, C5orf22, SPIC, CEBPA, ARK2N, CTIF, HOXD3, BARD1, CYSLTR1, ISLR2, YIPF5, EPN2, HNRNPLL, NCOA5, ANK3,
MGAT4C, ALDH1L2, DHDH, TFDP1, CAST, UTS2R, AXIN2, DHX32, M1AP, NR4A1, RYBP, SLC25A28, ZNF710, WNT11, TBC1D1, TNFRSF19, ZFC3H1, DUSP16, GTPBP1, KRCC1, PIK3C2A, COX6B2, ARMCX1, MED19, UBE4A,
SSBP3, SPRY1, C2CD3, PDHA2, SPTBN1, C17orf67, IGF2, BICRA, IFITM5, PHF12, CYP4F3, SLC39A14, SHF, TTN, NEK2, TGFBR3, MCM2, HHIP, SAMM50, PCGF1, SF3B1, THOC1, UPRT, ADGRL1, RFX3,
CDH6, PIM1, WASF1, RPIA, EHF, USP3, HIRIP3, SET, PIP4K2A, DCUN1D3, LY6G6D, H4C4, RAB4A, EPC2, PCYT1B, CDC42EP1, MAFA, LUZP1, B3GNT7, ELOC, BCS1L, GTF2B, TRIT1, PPP2R2B, YY1,
CDCA7, PALM2AKAP2, SNX1, EMB, LRRC45, AKAP1, ABCD4, PEX3, ASB8, HNRNPF, SKIL, ZFPM2, HDAC1, RABGAP1L, TRIM2, RBM14, RNMT, RHEB, GADD45G, CHPF, OSBPL3, GRAMD2B, LDHB, ODR4, PDGFRB,
PTPN13, TTC9B, RAB4B, LBX2, SCAMP1, CADM3, BAHCC1, TDRD3, GPN1, OTP, LONRF2, NFATC3, SP3, MTA3, NFE2L2, ASPM, NOLC1, SIGLEC8, GPR19, PCNX2, PPP1R15B, KRTDAP, IGF2BP2, FGD1, CLDN3,
MEGF9, SUSD4, MYBL2, SALL4, PDPN, IST1, KLHDC10, GNG13, GSE1, FOXO6, ZNF496, RPS6KA4, DUSP12, DRAXIN, NRIP1, TSHZ2, SLC7A7, CRIP2, H3C1, RHOU, TM2D2, ANKRD52, RNF44, STMN2, FRYL,
GNG2, PRAP1, LETMD1, DPPA5, NR6A1, DPP6, FIP1L1, L3MBTL2, CDC42EP4, CEP120, ZBTB7B, DST, RALGPS2, RHD, ZFP36L1, RAI14, CYP39A1, MSX2, ADNP, ARFGEF3, COQ2, COMMD3, RAPGEF3, LDB1, KIF3A,
IAPP, SYNM, MFSD12, CLCN2, SEMA5B, FGF5, RPS6KA3, PHIP, CFAP95, HNRNPDL, CRELD1, HARBI1, HOXC12, EOMES, SGK1, EPHA4, IL6ST, RCAN2, CALCA, TXLNG, LIPH, CBX5, SPRY4, SDC4, UBAP2,
PPT2, OGT, AHCY, AGO1, RUSC2, MECOM, HOXC11, TLE1, NXNL2, NIBAN1, INVS, LMO4, ZNF467, AARS2, TSPAN9, CRYZL1, RPS19, PATJ, FOLH1, FANCC, PCDHGA11, GGT1, SNAPC3, CAD, SLC1A5,
H4C11, GEMIN7, BMAL1, GJC1, CRYGD, PPP1R9A, MLLT11, DHX38, DECR2, ACP7, EPB41, SLC4A3, ARCN1, NUFIP2, CASQ2, EGLN2, HMGA2, EYA1, RDX, GPR180, FAM120C, LPP, CDK19, HOXA5, UNC13B,
KLF2, JADE2, LYSMD3, SMAD3, RNF135, BLOC1S3, C1orf116, PODXL, EPHA1, L1TD1, CDCA3, ATL2, PTPN4, FUT2, HSP90AA1, MYCN, FABP12, WDR5, TECTA, TMEM51, OTUD7A, ZBTB16, LPAR6, RAX, TMEM63A,
VAV3, TP53BP1, TRPM1, MACO1, SH3KBP1, PROCA1, UNC5CL, DDIAS, ECPAS, GRAMD1A, SLC34A3, PLIN2, HBS1L, SYNDIG1, PCCB, PRCP, BRINP3, PAG1, IARS2, ERMP1, SEL1L3, SMAD7, CNN3, ATG101, IL17RD,
TNRC18, AKAP19, SARS1, GLUL, LRRC75B, GEN1, GABPB2, ZNF593, CAMKV, ALPL, ZNF518A, DACT2, GRM6, IQGAP3, SLC22A7, ZNF428, H2AC21, PRKN, CLDN7, KLF12, EPOP, VRTN, GNAI1, HS6ST2, CLDN14,
EIF1, SNX15, HOPX, PCDHGA9, SHC4, XKR9, TRIAP1, OTUD5, DRC8, PCDH8, DNAJB6, NACC2, OSTF1, SRMS, SLC52A3, GRIA3, H2BC15, MSX1, SMARCD1, GRM8, TP53INP2, AIFM3, ZBTB7A, H2AC20, KLHL21,
DEPTOR, TAT, S1PR3, HMGCR, STMN1, TMSB10, PTPRZ1, ZFAND4, TRMT9B, NR2F1, ADAP1, C1orf54, GRM4, TMX4, SIX4, BCL6, RNF224, NCK2, RBM12B, NRSN1, BCAS2, KIF20B, BMPR1B, TRIM25, MTF1,
FUT9, BCL7C, NOP14, RNF5, BMP4, JAM2, ACP5, NKX1-2, MAD1L1, CLIP3, SRSF3, IREB2, SLC25A23, LARP7, DLX6, SOX2, GRHL2, PCNX4, ADIPOR2, ZCCHC9, PCDHGC3, C20orf96, NOTCH4, TMEM218, SRRM4,
KRT18, RAB34, MEF2D, RNF208, CSNK1E, ID1, HNRNPD, ARHGAP28, TKTL2, PRMT8, MFSD6, M6PR, CSRNP3, MAP7D3, PTP4A2, DDAH1, ABCC4, OLFML2A, NHLH2, GPATCH1, PTPRT, TEX14, RAP1B, CLCN5, BCAT2,
PRKAR2A, DENND2B, CHD2, CARD10, H2AC4, MAP7D1, ASNS, TGIF2, DUSP6, PSD3, DCC, EZH2, PPP1R16A, INPPL1, PEG10, COL13A1, YWHAG, REP15, RAB11FIP5, ZEB2, H3C3, NASP, THAP12, UTP25, JAM3,
ZC3HAV1, ZCRB1, CCDC38, DIS3, ASAH1, SLC26A5, TAF8, H1-1, YBX1, DMC1, TSLIG3A, KANK1, SAMTOR, PDE1A, DDX17, BAZ2B, PCBP4, MFGE8, NOG, ETFBKMT, STK38L, LY6E, SPTLC3, CGA, CDK4,
ZNF367, MED29, NDST1, RAB30, PCYOX1L, DKK1, RPS23, ZFR2, CNGA1, GPR150, UBL3, SLC25A40, KPNB1, SLC2A1, LOC102723903, LDAF1, SLC45A3, HOXD11, PIP5K1A, FNDC7, SMG5, CDK12, CDC14A, TIGD2, NFIB,
CHST15, KRTAP3-3, PRIMPOL, MREG, TEX36, RAB11FIP2, PCDHGB5, EVA1B, FRRS1, NOTCH1, DACH1, CROCC, HIVEP2, CDC14B, NEUROD1, SDHAF4, FAM174C, H2AX, SEMA4B, ZFP64, SLC15A1, CDKN1C, TGIF1, FGGY, CACNA2D1,
NINJ2, FEM1B, ARHGAP45, DIDO1, PNPLA3, OTX2, AGFG2, TMEM125, SHH, MED12, MPEG1, B4GALT6, SLC2A3, LURAP1L, RLF, TRIM62, ADH7, ZFP57, PLK3, LTBP4, PRDM14, CDIN1, RFX4, PLXNA2, TDH,
DPPA4, ACSS1, LRIG3, GIMAP4, KRTAP13-1, HS6ST1, NUP210, NIN, MGAT3, TBL1X, LHX4, MCTP2, COL8A2, HVCN1, HSD17B10, PUS10, PAFAH2, GBX2, TXNL4B, PDGFC, ITPKA, TBC1D13, RHEBL1, OSM, PCDHGC4,
TCF7, CRIPTO, SLX4IP, TEX264, APOBEC1, DZIP1, DAB1, BTN2A2, PTPN12, ZC3H11A, TUBB2B, GTF2IRD2, HNRNPH1, LDHAL6B, FZD8, MCL1, HOXB2, PRKACB, PLEKHA3, TBX4, SFXN1, TCL1A, AFG1L, DNAJC6, IRS2,
TMC8, WNT3, SLC16A12, IQCK, CBLN1, SYPL1, RBBP5, CERKL, TMEM60, DYRK3, CENPL, SPRED1, OSBPL6, TUBG2, KDM3A, SMCR8, ACTRT2, FGF10, MCAM, FNDC11, FAAP20, PHACTR3, ADAM19, NRARP, TNFAIP3,
MED7, ELOVL6, EVX1, HEMGN, CBX7, TNIP1, TNRC6C, SORBS1, CD4, FYRD1, MAGI1, OR6X1, CCN1, EZH1, PDPK1, UBXN10, FLNB, CFAP206, HOXB8, FMN1, SCN1A, FOXB1, KCNJ5, CDX4, ACSL6,
MYL7, FAM53B, SPARCL1, ONECUT1, HOXC6, LEF1, ZNF143, PIK3CB, F2RL1, CYB5R4, TIMP4, GAS6, COQ10A, CXXC4, ZNF750, NCAPG2, PITPNC1, GPRC5A, HSP90AB1, SOS1, AHDC1, SRCIN1, TEC, DCTN2, RHOA,
TCEANC2, HTR1B, ARHGAP24, KLHDC7A, LRCH4, CSPP1, RGMB, ZNF704, CHST2, IFITM1, HES5, ANXA5, MKNK1, MAP4K3, FAM168A, FIGNL1, EMC6, ANKRD44, MTSS1, MYC, SMAP2, PKMYT1, THBS2, NR0B1, GRSF1,
KRT40, MYD88, EDN1, ROR1, GJB4, VIM, PRCC, SCD5, TP53, XRN2, LAMA5, NSD3, OSBPL11, PITX2, GRAP2, SH3RF3, TMEM140, SULF1, MYH9, KIFC3, CMAS, KIF11, TBC1D15, P2RY2, ARHGAP17,
JAKMIP1, MDFIC, NAB2, HSCB, KBTBD8, SELENOT, ATXN7L3, ZSWIM1, UHRF2, RPTOR, IL10, ACTN1, DRAM2, UHRF1, ABHD2, KHDRBS1, PROS1, CDSN, LY6G6E, LOC100652824, AGPAT1, FHIP1B, OLR1, CRB3, SCN2B,
ZNF205, PLAC1, ASIC4, DACT1, MRM2, CEPT1, CLEC2D, PMP2, DAP, TBL1XR1, DAB2IP, PDE8B, SATB1, H1-5, CYB5R1, ENO4, UGGT2, SGPP2, ATP6V1C2, NDC1, SCGN, H6PD, DMKN, CREBL2, MPP2,
SLC39A8, RNF220, AGER, CNGA4, PGAP6, PLPP3, ACTC1, BRINP2, COX5B, PRR11, DIAPH3, SPARC, MGAT4A, ATG10, IRX4, MRM1, RPAP1, ATXN1, PABPC1, PRSS16, TMOD3, SEMA6C, PANK4, VTA1, GPR21,
SLC1A3, S100A11, PLEKHG2, BTLA, NAA80, PRSS50, ZNF436, CNNM2, KRT8, IRAG2, IFIH1, ST8SIA1, UACA, WDR37, WASHC4, FGFBP1, PEX14, LRP1, MOG, PLTP, ARL5C, SOCS2, SPIRE2, LNX2, CCR9,
TCAM1P, PCDHGB3, ZFP42, TMSB4X, SUFU, TMEFF1, SLC5A1, SLC9A9, TMEM202, DDX42, NOL9, NKX2-8, SFRP1, MYPOP, NAP1L1, THTPA, ZNF382, HASPIN, TMTC3, FSCN1, SELENOV, MNT, UNCX, NKX3-2, SRGAP3,
ITGA9, TRIM8, C3orf70, ZNF608, COMP, CCDC102A, ITGB6, ADPGK, SH2B1, MRPL36, BANP, L3HYPDH, AP3S1, UNC5B, SMIM12, CSNK1A1, LRRN4, CARS1, PECAM1, SIPA1L1, MAFB, TRIM71, SEPSECS, MTUS1, RCC1L,
PLLP, NT5DC3, ESRP1, TMEM154, SLC15A4, ZNF219, SOX6, HEXB, MCF2L, PFKP, PARP1, SCHIP1, NANOS3, CAPRIN1, MAP3K8, DLGAP3, TMEM74, YWHAQ, MIDN, MTHFR, ELK4, SPPL3, TRAPPC9, IL1R1, NSMAF,
PDHB, SLCO2A1, SHISA3, HOXD12, MTMR11, PHPT1, PRRC2B, SLC25A27, LONRF1, MSH6, MID1, CCDC85A, WDR82, NTN1, ELL2, METTL15, BMI1, ATOH8, CD47, MARCKS, NBR1, HOXA11, SLC6A9, SLC35B4, PKD2,
DDC, C9orf152, VAPA, TICRR, GAD2, CD63, TAS1R1, KIF21A, PLIN3, GID8, FOS, LEKR1, CCND2, E2F1, HORMAD2, PRTG, BHLHE40, MKRN1, PKN2, SPIRE1, HMCES, RTP4, TENM4, MAX, JADE1,
SNX5, TFAP2C, RBBP7, SLC25A36, TRAPPC6A, CIRBP, C1orf74, RIC8B, FNBP1, WLS, HNRNPU, C1orf210, SHC3, INPP5D, POU6F1, EMC10, SMG7, GTF2E2, KCTD8, AMACR, CC2D1B, FRAT2, IGF2BP1, SNAI1, SOBP,
PDLIM1, EVC2, SLC5A6, ATOSB, PCOLCE2, ACKR3, TCAP, PAX2, H3C2, SERPINC1, CPSF4L, H2AC11, FGFR2, TOMM40L, SESN3, BCL2L14, KLHL5, CCDC187, ZMYND8, SUPV3L1, H4C12, UTRN, MAD2L2, ATRAID, NKAIN3,
ST6GAL1, TMEM232, PDGFA, DUSP4, PTCH1, NPTX2, NCAM1, ANKLE2, FARP1, MAK16, DIP2B, RAD51AP1, POP5, FBXO36, DYNLL1, HMGXB3, OGA, ANO6, ZBTB8A, JOSD1, RERG, TRAF4, SDHA, SUDS3, AMD1P2,
CDH3, ARHGAP21, HEXA, SOCS3, DNTT, IGF2BP3, ZMAT5, LYRM1, GPX4, TRPS1, UPK1B, LAMC3, KCNMB2, ADAMTS6, MYBPH, CDH13, CMKLR2, CHEK2, C22orf15, RCAN3, GPRC5C, SOX30, GSX1, TTF1, CDX2,
ZSCAN2, SPRY2, FOXH1, STMN3, ENAH, DNMT3A, LEFTY2, BRCA1, IFITM3, MYF5, TMEM108, NKX2-2, ZNF385A, CIDEA, ZSCAN10, H4C1, PEX13, SH3BP4, SH3TC1, HOXB1, FUBP3, TSKU, TAGLN3, ADAM17, SPIN1,
UBTF, IL20RA, ZIC5, FZD7, GNA14, SLC67A1, PPDPF, MAVS, ZBED3, PGM3, DLL1, DET1, HMGXB4, CD200R1, SCFD2, FRMD6, SCTR, REST, AP1S1, RBPJ, TNS3, AURKA, TAF4, SPC24, FKBP7,
OCRL, NUDT1, TNN, TRAPPC3, PAX6, EPHX3, DGKB, BASP1, CCT8, CIPC, G6PC2, RASAL2, SLC46A3, KDM3B, NPR3, MAGED2, CORT, TAF1, MBLAC2, LYG1, SCN3A, AQP11, SLC17A9, NAA50, ACAA1,
ZNF142, ACTR1A, DMXL1, DLL4, KLHL34, RFC5, GSC, DOCK11, BMP8A, TCF7L2, GJB3, DECR1, SYPL2, KLHL2, ROBO1, MKKS, SRC, IGF1, CDX1, POU5F1, ITPK1, PRDM6, GALNT1, OPN1SW, SP9,
IL2RG, STK39, MOB4, KIRREL3, NR4A2, GLI1, TRIB2, RBM4, OTOP3, PEF1, TRIP12, ANKRD10, SPAG9, PTPRD, GSX2, PIGG, AOC3, GAS1, CRISPLD1, SLC25A12, RHOF, HOXC4, P2RY12, H3C11, SOX11,
PPP1CB, PPIP5K1, CENPM, IRGM, EPHA2, BDNF, ASB1, ADCY2, SERPINH1, PELP1, PTK7, NKIRAS2, TCF4, SWT1, CMSS1, EEIG1, CCNB3, SGF29, IFNA4, OCIAD2, SLC25A14, CAPN15, CHD3, WWTR1, AKAP12,
SLC44A3, CPZ, HCK, AKTIP, PROX1, SASH1, MEIS1, ZNF717, CD24, NAV1, HEXIM2, S100A10, PGA5, MAP4K4, PRX, POLR1D, SAA4, SPTLC2, MDM4, SLC37A1, WEE1, CUEDC2, IL23A, INSM1, ALMS1,
ABLIM1, MESD, PRSS30P, ZDHHC14, TLL2, PURA, SLC43A2
